WP1243 EBV LMP1 signaling
Mus musculus, miEAA, miRWalk Pathways mature

microRNAs (15):
- mmu-let-7b-5p
- mmu-miR-124-3p
- mmu-miR-125b-5p
- mmu-miR-136-5p
- mmu-miR-146a-5p
- mmu-miR-149-5p
- mmu-miR-15a-5p
- mmu-miR-181a-5p
- mmu-miR-298-5p
- mmu-miR-324-3p
- mmu-miR-340-5p
- mmu-miR-34b-5p
- mmu-miR-351-5p
- mmu-mir-483
- mmu-miR-9-5p
